Organism: Caenorhabditis elegans
Source: Alliance of Genome Resources disease annotations
Evidence codes: IEA electronic annotation

Associated genes (1):
- exos-3 (Exosome complex component RRP40): implicated via orthology, IEA based on EXOSC3 (Hsa), RRP40 (Sce), Rrp40 (Dme), exosc3 (Dre)

Disease: pontocerebellar hypoplasia type 1B
A severe pontocerebellar hypoplasia that is characterized by hypotonia, progressive microcephaly and developmental delay, has material basis in autosomal recessive inheritance of mutation in the EXOSC3 gene.
Identifier: DOID:0060266
Synonyms: EXOSC3-RELATED CONDITION; PCH1B
Parent terms: is a autosomal recessive disease; is a pontocerebellar hypoplasia type 1
